Organism: Homo sapiens
Source: miEAA, miRTarBase mature

microRNAs (62):
hsa-miR-3622a-5p hsa-miR-5582-3p hsa-miR-634 hsa-miR-1914-5p hsa-miR-4469 hsa-miR-548am-3p hsa-miR-4750-3p hsa-miR-21-5p hsa-miR-6876-5p hsa-miR-4483 hsa-miR-3929 hsa-miR-4478 hsa-miR-6858-3p hsa-miR-4268 hsa-miR-548aj-3p hsa-miR-338-3p hsa-miR-7113-3p hsa-miR-4676-5p hsa-miR-4538 hsa-miR-4637 hsa-miR-4667-3p hsa-miR-4725-5p hsa-miR-27b-5p hsa-miR-548j-3p hsa-miR-3160-3p
hsa-miR-4267 hsa-miR-3928-3p hsa-miR-6749-3p hsa-miR-558 hsa-miR-575 hsa-miR-7850-5p hsa-miR-1293 hsa-miR-3127-5p hsa-miR-1470 hsa-miR-4476 hsa-miR-605-3p hsa-miR-29c-3p hsa-miR-660-3p hsa-miR-4423-3p hsa-miR-3162-3p hsa-miR-6867-3p hsa-miR-3649 hsa-miR-6736-3p hsa-miR-4650-5p hsa-miR-4663 hsa-miR-4287 hsa-miR-3915 hsa-miR-590-5p hsa-miR-5582-5p hsa-miR-5579-3p
hsa-miR-5193 hsa-miR-31-5p hsa-miR-548aq-3p hsa-miR-5004-3p hsa-miR-4453 hsa-miR-548x-3p hsa-miR-4487 hsa-miR-6823-5p hsa-miR-548ah-3p hsa-miR-4685-3p hsa-miR-1911-3p hsa-miR-548ae-3p

microRNA set: C15orf52
